microRNA set: negative regulation of apoptosome assembly (GO:1905101)
Species: Homo sapiens
Database: miEAA, GO Annotations mature

microRNAs (1):
hsa-miR-17-5p
